autosomal dominant intellectual developmental disorder 43
Danio rerio, Alliance of Genome Resources disease annotations

An autosomal dominant intellectual developmental disorder characterized by delayed psychomotor development with impaired intellectual development and poor speech, hypotonia, and nonspecific dysmorphic features that has material basis in an autosomal dominant mutation of the HIVEP2 gene on chromosome 6q24.2.

Identifier: DOID:0070073
Synonyms: autosomal dominant mental retardation 43; autosomal dominant non-syndromic intellectual disability 43; intellectual disability, autosomal dominant 43; MRD43
Parent terms: is a autosomal dominant intellectual developmental disorder
Evidence codes: IEA electronic annotation

Associated genes (2):
- hivep2a (HIVEP zinc finger 2a): implicated via orthology, IEA based on HIVEP2 (Hsa)
- hivep2b (HIVEP zinc finger 2b): implicated via orthology, IEA based on HIVEP2 (Hsa)
